Organism: Homo sapiens
Source: Harmonizome
Significance values for all gene-SNP pairs testing likelihood that SNP affects gene expression

chr1_48281631_C_T_b38: SLC5A9
  SNP on Chromosome 1 (Genotype Tissue Expression, rs10788885)
chr18_12977207_A_C_b38: CEP192
  SNP on Chromosome 18 (Genotype Tissue Expression, rs8088313)
chr8_39036373_TC_T_b38: ADAM32
  SNP on Chromosome 8 (Genotype Tissue Expression, rs11313900)
chr9_129837545_G_GA_b38: USP20
  SNP on Chromosome 9 (Genotype Tissue Expression, rs34934270)
chr8_63019375_A_C_b38: GGH
  SNP on Chromosome 8 (Genotype Tissue Expression, rs4581048)
chr12_123579344_T_C_b38: EIF2B1
  SNP on Chromosome 12 (Genotype Tissue Expression, rs786443)
chr2_218771461_G_C_b38: CYP27A1
  SNP on Chromosome 2 (Genotype Tissue Expression, rs6436078)
chr17_3299403_A_G_b38: OR3A1
  SNP on Chromosome 17 (Genotype Tissue Expression, rs2625453)
chr12_75366523_C_T_b38: GLIPR1L1
  SNP on Chromosome 12 (Genotype Tissue Expression, rs12372516)
chr17_5418786_C_T_b38: NUP88
  SNP on Chromosome 17 (Genotype Tissue Expression, rs1806267)
chr1_17099334_G_T_b38: PADI2
  SNP on Chromosome 1 (Genotype Tissue Expression, rs2235910)
chr22_48608889_C_G_b38: TAFA5
  SNP on Chromosome 22 (Genotype Tissue Expression, rs28568716)
chr1_85461724_C_T_b38: DDAH1
  SNP on Chromosome 1 (Genotype Tissue Expression, rs12032315)
chr16_1864557_T_C_b38: FAHD1
  SNP on Chromosome 16 (Genotype Tissue Expression, rs2437740)
chr12_66145121_C_T_b38: TMBIM4
  SNP on Chromosome 12 (Genotype Tissue Expression, rs2141709)
chr10_4966191_C_T_b38: AKR1C2
  SNP on Chromosome 10 (Genotype Tissue Expression, rs7908994)
chr1_86357515_C_T_b38: ODF2L
  SNP on Chromosome 1 (Genotype Tissue Expression, rs166627)
chrX_15283502_G_C_b38: ASB11, ASB9
  SNP on Chromosome X (Genotype Tissue Expression, rs41309559)
chr19_6739267_C_T_b38: GPR108
  SNP on Chromosome 19 (Genotype Tissue Expression, rs340141)
chr4_65654198_T_C_b38: EPHA5
  SNP on Chromosome 4 (Genotype Tissue Expression, rs62297736)
chr2_170832911_C_G_b38: GAD1
  SNP on Chromosome 2 (Genotype Tissue Expression, rs3791860)
chr6_24469684_C_T_b38: ALDH5A1
  SNP on Chromosome 6 (Genotype Tissue Expression, rs28709106)
chr6_34746432_T_A_b38: BLTP3A
  SNP on Chromosome 6 (Genotype Tissue Expression, rs2814971)
chr17_50111615_C_T_b38: PDK2
  SNP on Chromosome 17 (Genotype Tissue Expression, rs847690)
chr1_10964338_T_C_b38: CIROZ
  SNP on Chromosome 1 (Genotype Tissue Expression, rs11121663)
chr2_151232641_C_G_b38: RBM43
  SNP on Chromosome 2 (Genotype Tissue Expression, rs3908118)
chr4_110484920_T_TGCAC_b38: ENPEP
  SNP on Chromosome 4 (Genotype Tissue Expression, rs70956447)
chr5_80651697_A_C_b38: DHFR
  SNP on Chromosome 5 (Genotype Tissue Expression, rs860717)
chr4_163511210_T_C_b38: TMA16
  SNP on Chromosome 4 (Genotype Tissue Expression, rs7658430)
chr1_40479032_G_C_b38: ZFP69
  SNP on Chromosome 1 (Genotype Tissue Expression, rs41268065)

Collection: GTEx eQTL 2025
